# cell-cell adhesion mediated by cadherin (GO:0044331)

Organism: Danio rerio
Source: FishEnrichr library GO Biological Process 2018
Set type: genes annotated to a Gene Ontology biological process

Genes (23):
cdh17, cdh1, cdh13, cdh15, cdh11, LOC100329245, cdh10a, cdh27, cdh4, si:dkey-30c15, cdh31, cdh26, cdh28, cdh18a, cdh8, cdh6, cdh16, cdh19, cdh7a, cdh18b, cdh2, cdh5, cdh12a
